Organism: Homo sapiens
Source: ChEA3 tissue library, brain
Content: genes co-expressed with the factor in samples of this tissue

Co-expressed genes (300):
SIGLEC8, RP13-150K15.1, ACTL8, ANXA2R, AC010878.3, OR5AK1P, OR4D10, TBC1D21, PPIAP13, MROH5, RP11-760D2.13, RP3-468K18.5, ADAM20P3, CFAP276, RP11-342F17.2, CCT6P2, ACTBP1, OXCT1, KLF2P1, TCTN3, RP11-509M23.1, SEPTIN6, NAPSA, MSTO2P, RPL18P11,
RFPL4AL1, SEC14L6, HMGN2P31, DBX1, CCT5P2, THEMIS2, SNRPFP1, LDHA, RP11-290L7.3, MTERF4, CNTNAP3P2, FUT2BP, RPS4Y2, AC004980.9, SLC25A12, CRYBB1, NLRP12, CRLF2, XRCC5, CLPP, AC083899.1, BRCA1, FAM180A, CTDP1, SPATA31C1,
YBX1P9, RP11-90H3.2, LRP5L, MRLN, SDF2L1, RAB33B, RP11-326E7.1, RPL3P10, RP13-608F4.5, IL15, RP11-848P1.9, NANOG, RPS4XP13, AICDA, HNRNPA1P67, AC017081.1, AC017081.3, KLRK1, CTB-33G10.1, PCDHGA8, AC009060.2, PRR19, EFCAB14P1, C6orf132, PINLYP,
RAB42, MTFR1, ZSCAN2, APBA3, PROK2, RP11-15J10.8, RPEP1, WNT9B, MTMR9LP, MEFV, ZNF556, MR1, PLEKHJ1, ACTBP14, RP11-574M7.1, NUP43, USHBP1, KISS1R, SEC14L4, NT5DC1, RPS4XP2, PIGH, AL049794.1, PDE6A, RP11-286N22.8,
USP32P1, AGMO, ALG1L9P, RNF222, RP13-130D24.1, HAMP, IL12RB1, RDH13, RP11-274J7.3, CTD-2063L20.1, RP11-152F13.13, AC091492.2, TSEN2, RP11-477G18.2, PPIAP33, RP11-383G6.4, BCL2L15, RP11-2I17.1, NLRP8, GDF5-AS1, FTH1P20, ZNF490, SH2D3A, KCTD19, OR1J1,
SLC5A1, UBE2L4, LACTB2, RNFT2, TRA2A, PLIN5, SERPINA10, IKZF3, RPL18AP15, RABIF, HSFX2, ZBTB8B, SDR42E1, LRRC74B, HPSE, ATP6V0D2, RPSAP4, CCL28, UBE3D, PABIR3, PSMD10P2, TMEM236, C5AR2, ZNF430, SLC25A45,
YAE1, ZC3H12D, DUX4L18, ATPAF2, ZNF891, RENBP, AC007192.4, FUT6, DUSP23, RP11-553P9.1, ABITRAM, LPO, LEO1, RP11-391L3.5, TRIM73, RP11-687F6.4, TDRD12, ZNF383, FBXO40, IL5RA, EPHX4, UGT1A1, WFDC1, EAF2, BBS5,
FER1L4, LRRC77P, DACT2, SETD4, C4orf36, NUP42, TMEM266, AC131263.1, SKA1, MARCKSL1P2, XPA, CARD6, GSDMA, PKMP2, PNLIPRP1, RP1-296G17.3, RBMS3, MAGEA10, ST7L, BKGD, CHMP7, TOMM20P1, TCL1A, RP11-597G23.1, AC022210.2,
CTD-2550O8.7, BNIPL, ZNF542P, MAPRE1P1, NOTUM, RRP15, SEPTIN14, PLCD1, PTPN7, RP11-231P20.2, SLC9A4, RP11-64B16.2, BRD3, MORF4, RP11-473O4.1, CNKSR3, CCDC12, TAF12, MIXL1, TIGAR, SPN, RP11-583F2.1, RNF123, SACK1F, SKP1P1,
AP5B1, GTF2IRD2P1, CYB5R5, ALKBH1, C2orf68, MMAB, TIAL1, CTC-451P13.1, ZNF169, JRK, KCNE3, SPIB, DMGDH, FTH1P4, ZNF90P1, EEF1A1P14, LAMTOR2, HAVCR2, KLF8, ZNF793, RP11-362F19.2, TNFRSF9, AC129778.2, FAM110D, NDUFAF5,
WDR73, RPL13AP25, GGT6, TMEM243, LCLAT1, FCAR, VSIG1, YWHAQP5, UQCRHL, ACKR2, MIMS1, ORC6, OR7D2, COX6B2, CARD8, RP11-439L8.2, TOGARAM2, RNF125, SHCBP1L, CCNB3P1, MYCBPAP, SLC7A9, MISO1, PUS1, CA5A,
KIF9, RPS18P12, DTNBP1, CCDC150, SINHCAF, TMEM33, PKD1L2, PPP5D1P, LAIR1, FAM197Y2, TRIM14, PMF1, APOM, ATP6V1G1, RP11-435F17.1, VENTXP4, ICAM4, SULT2A1, TANK, AP006285.1, AP006285.2, KLHL33, TRIM72, PLA2G4E, MARVELD3

Transcription factor: TERB1 (telomere repeat binding bouquet formation protein 1)
